# McCune Albright syndrome

Organism: Homo sapiens
Source: Enrichr library Jensen DISEASES
Set type: genes associated with a disease
Resource: http://diseases.jensenlab.org/

Genes (15):
IGF1, NBPF15, AIP, POMC, PPP1R11, GNA15, GNA11, GNAS, SST, FGF23, PRL, AMH, MEN1, LHCGR, PRKAR1A
